Organism: Caenorhabditis elegans
Source: WormEnrichr library GO Molecular Function GeneRIF
Set type: genes linked to the term through PubMed papers that mention both

Genes (13):
ash-2 dpy-21 dpy-30 hpl-1 mes-2 mes-4 met-1 morc-1 prmt-5 prmt-7 prmt-9 set-1 set-2

Set: histone methyltransferase activity (H3-K4 specific) (GO:0042800)
